Organism: Drosophila melanogaster
Source: Alliance of Genome Resources curated wild-type expression

Genes expressed here (51):
- Abi (Abelson interacting protein): (wandering third instar larval stage, immunohistochemistry) PMID:21900504
- Act5C (Actin 5C): (adult stage, in situ reporter) PMID:31124270
- bbg (big bang): (pupal stage P6, immunohistochemistry) PMID:16423565; (pupal stage P7, immunohistochemistry) PMID:16423565
- CadN (Cadherin-N): (third instar larval stage, immunohistochemistry) PMID:11906210
- CarT (Carcinine transporter): (adult stage, in situ reporter) PMID:26713872
- chp (chaoptin): (third instar larval stage, in situ reporter) PMID:36218412; (pharate adult stage P9, in situ reporter) PMID:36218412; 1 more
- Clk (Clock): (adult stage, in situ reporter) PMID:19755581
- dlg1 (discs large 1): (pupal stage, immunohistochemistry) PMID:18501681
- Dlip3 (Dorsal interacting protein 3): (wandering third instar larval stage, immunohistochemistry) PMID:18761008
- elav (embryonic lethal abnormal vision): (third instar larval stage, immunohistochemistry)
- ewg (erect wing): (pharate adult stage P15(i), immunohistochemistry) PMID:23850772; (prepupal stage P4, immunohistochemistry) PMID:23850772; 31 more
- Fatp1 (Fatty acid transport protein 1): (adult stage, in situ reporter) PMID:22844251; (adult stage, immunohistochemistry) PMID:22844251
- fwe (flower): (pupal stage P6, in situ reporter) PMID:23810538; (pupal stage P7, in situ reporter) PMID:23810538; 3 more
- Kap-alpha3 (karyopherin alpha3): (third instar larval stage, immunohistochemistry) PMID:18054857
- lama (lamina ancestor): (third instar larval stage, in situ reporter) PMID:16242405
- Myo61F (Myosin 61F): (adult stage, immunohistochemistry) PMID:17855510
- nonA (no on or off transient A): (adult stage, immunohistochemistry) PMID:1740687
- oc (ocelliless): (pharate adult stage P8, in situ reporter) PMID:23989952; (pharate adult stage P11(i), in situ reporter) PMID:23989952; 31 more
- Pph13 (PvuII-PstI homology 13): (third instar larval stage, in situ reporter) PMID:36218412; (pharate adult stage P9, in situ reporter) PMID:36218412; 1 more
- Rab1 (Rab1): (pupal stage P7, in situ reporter) PMID:22844416; (pupal stage P6, in situ reporter) PMID:22844416
- Rab10 (Rab10): (pupal stage P7, in situ reporter) PMID:22844416; (pupal stage P6, in situ reporter) PMID:22844416
- Rab11 (Rab11): (pupal stage P7, in situ reporter) PMID:22844416; (adult stage, immunohistochemistry) PMID:16172984; 1 more
- Rab14 (Rab14): (pupal stage P6, in situ reporter) PMID:22844416; (pupal stage P7, in situ reporter) PMID:22844416
- Rab18 (Rab18): (pupal stage P6, in situ reporter) PMID:22844416; (pupal stage P7, in situ reporter) PMID:22844416
- Rab19 (Rab19): (pupal stage P7, in situ reporter) PMID:22844416; (pupal stage P6, in situ reporter) PMID:22844416
- Rab2 (Rab2): (pupal stage P7, in situ reporter) PMID:22844416; (pupal stage P6, in situ reporter) PMID:22844416
- Rab23 (Rab23): (pupal stage P6, in situ reporter) PMID:22844416; (pupal stage P7, in situ reporter) PMID:22844416
- Rab27 (Rab27): (pupal stage P6, in situ reporter) PMID:22844416; (pupal stage P7, in situ reporter) PMID:22844416
- Rab3 (Rab3): (pupal stage P7, in situ reporter) PMID:22844416; (pupal stage P7, in situ reporter) PMID:22000105; 3 more
- Rab30 (Rab30): (pupal stage P6, in situ reporter) PMID:22844416; (pupal stage P7, in situ reporter) PMID:22844416
- Rab35 (Rab35): (pupal stage P6, in situ reporter) PMID:22844416; (pupal stage P7, in situ reporter) PMID:22844416
- Rab39 (Rab39): (pupal stage P6, in situ reporter) PMID:22844416; (pupal stage P7, in situ reporter) PMID:22844416
- Rab4 (Rab4): (pupal stage P6, in situ reporter) PMID:22844416; (pupal stage P7, in situ reporter) PMID:22844416
- Rab5 (Rab5): (pupal stage P7, in situ reporter) PMID:22844416; (pupal stage P6, in situ reporter) PMID:22844416
- Rab6 (Rab6): (pupal stage P6, in situ reporter) PMID:22844416; (pupal stage P7, in situ reporter) PMID:22844416
- Rab7 (Rab7): (pupal stage P6, in situ reporter) PMID:22844416; (pupal stage P7, in situ reporter) PMID:22844416
- Rab8 (Rab8): (pupal stage P7, in situ reporter) PMID:22844416; (pupal stage P6, in situ reporter) PMID:22844416
- Rab9 (Rab9): (pupal stage P7, in situ reporter) PMID:22844416; (pupal stage P6, in situ reporter) PMID:22844416
- RabX1 (RabX1): (pupal stage P7, in situ reporter) PMID:22844416; (pupal stage P6, in situ reporter) PMID:22844416
- RabX4 (RabX4): (adult stage, in situ reporter) PMID:22000105; (pupal stage P7, in situ reporter) PMID:22000105; 3 more
- RabX5 (RabX5): (pupal stage P6, in situ reporter) PMID:22844416; (pupal stage P7, in situ reporter) PMID:22844416
- RabX6 (RabX6): (pupal stage P7, in situ reporter) PMID:22844416; (pupal stage P6, in situ reporter) PMID:22844416
- Rich (RIC1 homolog): (pharate adult stage P8, in situ reporter) PMID:21835342
- Sema1a (Semaphorin 1a): (third instar larval stage, immunohistochemistry) PMID:16611816
- Smr (Smrter): (wandering third instar larval stage, immunohistochemistry) PMID:12230979
- spin (spinster): (third instar larval stage, in situ reporter) PMID:21562262
- ss (spineless): (adult stage, immunohistochemistry) PMID:23597484
- Su(H) (Suppressor of Hairless): (wandering third instar larval stage, immunohistochemistry) PMID:12230979
- tgo (tango): (adult stage, in situ reporter) PMID:23597484
- verm (vermiform): (adult stage, immunohistochemistry) PMID:18428030
- Xport-A (exit protein of rhodopsin and TRP A): (adult stage, immunohistochemistry) PMID:22099462

Further genes annotated to more specific terms (101):
- ato (atonal)
- Csp (Cysteine string protein)
- lz (lozenge)
- hbs (hibris)
- waw (waclaw)
- bi (bifid)
- E(spl)mdelta-HLH (Enhancer of split mdelta, helix-loop-helix)
- crp (cropped)
- Rh6 (Rhodopsin 6)
- Spred (Sprouty-related protein with EVH-1 domain)
- Arr2 (Arrestin 2)
- ktub (king tubby)
- fz3 (frizzled 3)
- sca (scabrous)
- sev (sevenless)
- ro (rough)
- sina (seven in absentia)
- rtp (retinophilin)
- Pect (Phosphoethanolamine cytidylyltransferase)
- S (Star)
- melt (melted)
- Rh5 (Rhodopsin 5)
- Eps-15 (Epidermal growth factor receptor pathway substrate clone 15)
- ara (araucan)
- Cpn (Calphotin)
- B-H1 (BarH1)
- brp (bruchpilot)
- sdt (stardust)
- klu (klumpfuss)
- crb (crumbs)
- Wnt4 (Wnt oncogene analog 4)
- fra (frazzled)
- psq (pipsqueak)
- gogo (golden goal)
- Nrx-1 (Neurexin 1)
- aPKC (atypical protein kinase C)
- wts (warts)
- dpr1 (defective proboscis extension response 1)
- sens (senseless)
- robo3 (roundabout 3)
- Actbeta (Activin-beta)
- sktl (skittles)
- hth (homothorax)
- ninaE (neither inactivation nor afterpotential E)
- Syn (Synapsin)
- Delta (delta)
- klg (klingon)
- aos (argos)
- Rh7 (Rhodopsin 7)
- stan (starry night)
- Cds (CDP-diacylglycerol synthase)
- veli (veli)
- dpr11 (defective proboscis extension response 11)
- Rh2 (Rhodopsin 2)
- sNPF (short neuropeptide F precursor)
- ttk (tramtrack)
- mbl (muscleblind)
- bif (bifocal)
- CG14160 (uncharacterized protein)
- sdk (sidekick)
- Bsg (Basigin)
- run (runt)
- pros (prospero)
- Rh3 (Rhodopsin 3)
- salm (spalt major)
- caps (capricious)
- uzip (unzipped)
- rho (rhomboid)
- Mcm2 (Minichromosome maintenance 2)
- par-6 (par-6)
- trn (tartan)
- Ten-m (Tenascin major)
- dac (dachshund)
- so (sine oculis)
- Rh4 (Rhodopsin 4)
- Synj (Synaptojanin)
- dve (defective proventriculus)
- Bgb (Big brother)
- B-H2 (BarH2)
- boss (bride of sevenless)
- t (tan)
- Patj (patj)
- trp (transient receptor potential)
- CG7985 (uncharacterized protein)
- da (daughterless)
- seq (sequoia)
- Fmr1 (Fragile X messenger ribonucleoprotein 1)
- Bdbt (Bride of doubletime)
- cry (cryptochrome)
- jeb (jelly belly)
- Rala (Ras-like protein A)
- Khc (Kinesin heavy chain)
- Fas2 (Fasciclin 2)
- mspo (M-spondin)
- spg (sponge)
- svp (seven up)
- Trl (Trithorax-like)
- PlexA (Plexin A)
- cdi (center divider)
- HisCl1 (Histamine-gated chloride channel subunit 1)
- Appl (beta amyloid protein precursor-like)

Structure: eye photoreceptor cell
Photoreceptor cell that forms the core of each ommatidium in the adult eye. Eight of these photoreceptors are arranged in each ommatidial core, bundled like the staves of a barrel. Each has a photosensitive rhabdomere that projects into the barrel cavity and adjacent supporting membrane, the stalk (Wolff and Ready, 1993). Each extends an axon into the optic lobe. Activation of the photoreceptor by light results in depolarization and in histamine release at the synapses of these axons (Sarthy, 1991).
Identifier: FBbt:00006009
Synonyms: lamina receptor cell; retinula cell
Parent terms: is a sensory organ cell; is a rhabdomeric photoreceptor cell; is a adult histaminergic neuron; is a adult sensory neuron; is a adult PNS neuron; part of ommatidium
Child terms with annotated genes: dorsal margin photoreceptor cell (6); eye photoreceptor cell stalk (6); outer photoreceptor cell (58); inner photoreceptor cell (76); rhabdomere of eye photoreceptor cell (9)
